# MELTF

Organism: Homo sapiens
Source: miEAA, miRTarBase mature

microRNAs (15):
hsa-miR-3960, hsa-miR-3940-3p, hsa-miR-3180-3p, hsa-miR-3180, hsa-miR-6499-5p, hsa-miR-671-5p, hsa-miR-8072, hsa-miR-4467, hsa-miR-3196, hsa-miR-192-5p, hsa-miR-6816-5p, hsa-miR-744-5p, hsa-miR-4750-5p, hsa-miR-4767, hsa-miR-215-5p
